Gene set: GOBP_RRNA_5_END_PROCESSING
Species: Mus musculus
Database: MSigDB 2026.2.Mm, GO biological process
Description: rRNA 5'-end processing
Exact source: GO:0000967

Members (5):
- Abt1 (activator of basal transcription 1)
- Fcf1 (FCF1 rRNA processing protein)
- Noc4l (NOC4 like)
- Nop9 (NOP9 nucleolar protein)
- Tbl3 (transducin (beta)-like 3)
